# ZFP69 (ZFP69 zinc finger protein)

Organism: Homo sapiens
Source: ChEA3 tissue library, endocrine glands
Content: genes co-expressed with the factor in samples of this tissue

Co-expressed genes (300):
GLOD5, PIWIL4, ZNF346, CRYZ, GORASP2, C9orf43, HYAL3, ANKDD1B, ZNF223, ZMYND12, SH2D2A, KEAP1, APOBEC3H, NT5C3AP1, ZNF572, ALKBH3, CUTC, SLC35D2, NDUFA5P11, HEXIM2, CATSPER3, PDE6G, GLRA4, YWHAZP4, LYPLAL1,
RP11-676M6.1, HNRNPDL, DUS4L, PMF1-BGLAP, SPATA9, GAL3ST1, PGAM1P4, RP11-680H20.1, NSMCE1, AC079809.2, MYH15, KRABD1, SBK3, RP11-178C3.1, THPO, CTC-260E6.2, YJU2, AC002310.11, SLC2A9, BFSP1, CYP3A7-CYP3A51P, CANX, AC068134.10, RP11-169K16.8, RP5-874C20.8,
RP11-296A16.1, RPS16, GOLGA5, TNNT1, HS3ST6, CTD-2026G22.1, DBX2, MMP27, SH2D4B, HNRNPCP2, RAD21L1, ZNF502, RP3-369A17.6, PARD6A, CCDC47, AP000436.4, ARPC4-TTLL3, LYPLA2P1, ZNF30, MYL2, RP11-244F12.1, CTD-2027I19.2, TNNT3, PROC, ALDH3A1,
SLN, AURKC, YBX3, ZFP91-CNTF, WDR38, C1orf87, TSKS, ART5, RPL23AP83, PCBP2P3, EEF1B2P4, TRDN, CLNS1A, MAT2B, RASL10A, NSMCE4A, CRHR2, IL11RA, FIP1L1, TCEA2, AIMP1, XPNPEP2, LARP4P, GAPDHP20, RP11-443P15.2,
CFAP61, SMIM17, HMGN5, CSDE1, BTF3P11, RP11-745I13.1, TNNI2, PHB1P3, STYK1, RP11-386I14.3, FLNC, CYP2D8P, KCNQ4, ODAM, SLC35A1, FGF20, SPINK6, HSPA8P3, RP11-472I20.6, OPN4, SLC5A11, EGF, RP11-438P9.1, ASGR2, PCYOX1L,
HIGD1AP18, OR13C8, HMGB1P41, RP4-800G7.1, DDX23, MAP7D1, AC068533.7, TEX36, RP11-524L6.2, ABLIM2, TRIM51, AC002985.3, RP11-429A20.2, ILKAP, AMPD1, RPL37P10, FDPSP1, RP11-266E8.2, RP11-296E7.1, GS1-531I17.3, ATG16L1, FAM32BP, AC016700.4, RP11-2C24.5, HMGB1P9,
GNPATP, RP11-46P12.1, RP11-572M11.2, DUS2, RP11-316E14.2, RP11-708L7.7, U82695.5, HAUS1P1, TMEM59, OR7E23P, CES1P1, RP11-874G11.1, CCT7P2, RGS7, SPMIP6, DHRS7C, EIF3KP2, HMGB3P6, RP11-692C23.1, RP11-615J4.4, RP11-829H16.5, ZNF725P, HCG9P5, TDRD7, RP11-118D22.3,
EFNA3, COPS6, CTC-398G3.1, ING4, RP11-357G3.1, TM6SF2, AC073465.3, GLI1, RP11-325E14.5, RNF5P1, CT55, MAPKAPK3, ZFP2, SNRPCP3, JAKMIP1, VDAC1P1, ELAC2, MTRR, IL18RAP, VIP, MSTN, PTP4A1P6, ACTG1P23, RP11-666O2.4, IFT54,
RP5-1106E3.1, NDUFA5P2, ASIP, DROSHA, TMEM151A, RP1-101G11.2, RP11-108O10.8, RPL6P7, THRAP3P1, AC055876.1, LRRC45, ZNF587P1, TAB1, PLCD4, RP11-114H24.4, CTD-2384B9.1, AL008723.1, RP1-288M22.1, RP11-566K19.5, KRT8P31, SSRP1, FOXN1, GOLGA8K, SPIN2B, LGALS12,
DCAF6, CATSPERT, FUBP3, EXOC2, SELENOV, EIPR1, RP1-130H16.18, RAP1A, MMP17, ALG1L1P, SLC25A12, RNF31, NPM1P22, LA16C-60G3.8, AC096582.9, DDX54, THSD7B, SPEF1, ZFYVE21, CACNG6, PRSS42P, ACTN2, CCDC192, RP11-578F21.6, SUDS3P1,
THRAP3, RIBC1, UNC45B, LRRFIP2, CSTF2, SLC29A2, RASGEF1C, KRI1, KCNE2, POLR3E, RP11-386G11.11, CD1D, MBLAC2, CTD-2574D22.6, SMTNL1, RP11-613M5.1, ZHX1-C8orf76, IKBKGP1, HNRNPUL2-BSCL2, TAC1, RPL7P5, LDHBP2, ASB14, RBM34, RPL7AP38,
HYI, SIRT4, RP11-526I8.2, PHOSPHO2, ANGPTL8, RPL31P15, UPF2, GLIS1, PPIB, SNX17, RP11-108K14.8, RP4-583P15.14, LL0XNC01-221F2.2, ZKSCAN8P1, CASC3, RP1-159M24.1, NAA80, RP11-677M14.5, RAD23A, YIPF7, NOC4L, LOC102724594, PRRG2, MBD2, GTF3C6
